Disease: X-linked cone-rod dystrophy 1
Species: Homo sapiens
Database: Alliance of Genome Resources disease annotations
Description: A cone-rod dystrophy that has material basis in mutation in an alternative terminal exon 15 of the RPGR gene on chromosome Xp11.
Identifier: DOID:0111008
Synonyms: COD1; CORDX1; X-linked cone dystrophy 1; X-linked cone-rod dystrophy, type 1
Parent terms: is a cone-rod dystrophy; is a X-linked monogenic disease; is a retinitis pigmentosa
Evidence codes: IAGP association of genotype and phenotype; IEA electronic annotation

Associated genes (1):
- RPGR (retinitis pigmentosa GTPase regulator): implicated, IAGP PMID:11857109; IAGP PMID:11875055; IAGP | implicated via orthology, IEA based on Rpgr (Mmu)
